# potassium ion transmembrane transporter activity

Organism: Aspergillus nidulans FGSC A4
Source: Gene Ontology annotations
Aspect: molecular function
Evidence codes: IBA biological aspect of ancestor; IEA electronic annotation

Enables the transfer of potassium ions (K+) from one side of a membrane to the other.

Genes annotated directly (4):
- ANIA_05636 (protein trkA): enables, IEA
- ANIA_08029 (protein trkB): enables, IEA
- ANIA_10136 (putative potassium transporter): enables, IEA
- ANIA_10235 (uncharacterized protein): enables, IBA; IEA

Further genes annotated to more specific terms (9):
ANIA_00471 ANIA_01290 ANIA_01628 ANIA_02288 ANIA_04478 ANIA_06642 ANIA_06986 ANIA_10982 yvc1

Identifier: GO:0015079
Synonyms: potassium transporter activity
Parent terms: is a metal ion transmembrane transporter activity
Child terms with annotated genes: potassium channel activity (1); P-type potassium transmembrane transporter activity (3); potassium:chloride symporter activity (1); solute:potassium antiporter activity (4); high-affinity potassium ion transmembrane transporter activity (3)
